# protein xylosyltransferase activity

Organism: Gallus gallus
Source: Gene Ontology annotations
Aspect: molecular function
Evidence codes: IBA biological aspect of ancestor; IEA electronic annotation

Catalysis of the transfer of a beta-D-xylosyl residue from UDP-D-xylose to the serine hydroxyl group of an acceptor protein substrate.

Genes annotated directly (2):
- XYLT1 (xylosyltransferase 1): enables, IEA; IBA
- XYLT2 (xylosyltransferase 2): enables, IEA; IBA

Identifier: GO:0030158
Synonyms: peptide O-xylosyltransferase activity
Parent terms: is a UDP-xylosyltransferase activity; is a catalytic activity, acting on a protein
